nuclear migration
Candida tropicalis MYA-3404, Gene Ontology annotations

The directed movement of the nucleus to a specific location within a cell.

Identifier: GO:0007097
Synonyms: establishment of position of nucleus; nuclear movement; nuclear positioning; nucleus migration; nucleus positioning; positioning of nucleus
Parent terms: is a intracellular transport; is a nucleus localization; is a establishment of organelle localization
Child terms with annotated genes: nuclear migration along microtubule (1)
Aspect: biological process
Evidence codes: IEA electronic annotation

Genes annotated directly: acts upstream of or within, IEA (5):
- MYO2 (myosin 2)
- CTRG_02518 (uncharacterized protein)
- RSR1 (Ras family GTPase)
- CDC10 (septin)
- CDC11 (septin)

Further genes annotated to more specific terms (1):
- VPS34 (phosphatidylinositol 3-kinase)
